Organism: Homo sapiens
Source: Enrichr library Virus-Host PPI P-HIPSTer 2020
Set type: human proteins that interact, or are predicted to interact, with a virus or viral protein
Resource: http://phipster.org/

Genes (51):
- CFH (complement factor H)
- C2 (complement C2)
- YWHAE (tyrosine 3-monooxygenase/tryptophan 5-monooxygenase activation protein epsilon)
- STAT3 (signal transducer and activator of transcription 3)
- CD46 (CD46 molecule)
- CD55 (CD55 molecule (Cromer blood group))
- C4BPA (complement component 4 binding protein alpha)
- CD8A (CD8 subunit alpha)
- YWHAG (tyrosine 3-monooxygenase/tryptophan 5-monooxygenase activation protein gamma)
- SRPX (sushi repeat containing protein X-linked)
- FBLN7 (fibulin 7)
- SELL (selectin L)
- SVEP1 (sushi, von Willebrand factor type A, EGF and pentraxin domain containing 1)
- YWHAH (tyrosine 3-monooxygenase/tryptophan 5-monooxygenase activation protein eta)
- SRC (SRC proto-oncogene, non-receptor tyrosine kinase)
- MSN (moesin)
- CR2 (complement C3d receptor 2)
- ICAM1 (intercellular adhesion molecule 1)
- APP (amyloid beta precursor protein)
- SELP (selectin P)
- CFHR4 (complement factor H related 4)
- CSMD2 (CUB and Sushi multiple domains 2)
- SEZ6L (seizure related 6 homolog like)
- YWHAQ (tyrosine 3-monooxygenase/tryptophan 5-monooxygenase activation protein theta)
- ICAM5 (intercellular adhesion molecule 5)
- CFHR5 (complement factor H related 5)
- B2M (beta-2-microglobulin)
- C1R (complement C1r)
- SELE (selectin E)
- CFB (complement factor B)
- SEZ6L2 (seizure related 6 homolog like 2)
- C1S (complement C1s)
- SFN (stratifin)
- NPM1 (nucleophosmin 1)
- FN1 (fibronectin 1)
- EP300 (EP300 lysine acetyltransferase)
- YWHAB (tyrosine 3-monooxygenase/tryptophan 5-monooxygenase activation protein beta)
- TAPBP (TAP binding protein)
- ELAVL1 (ELAV like RNA binding protein 1)
- PAPPA2 (pappalysin 2)
- CSMD1 (CUB and Sushi multiple domains 1)
- STAT1 (signal transducer and activator of transcription 1)
- YWHAZ (tyrosine 3-monooxygenase/tryptophan 5-monooxygenase activation protein zeta)
- SUSD4 (sushi domain containing 4)
- NOTCH1 (notch receptor 1)
- CSMD3 (CUB and Sushi multiple domains 3)
- GRB2 (growth factor receptor bound protein 2)
- CSNK2A1 (casein kinase 2 alpha 1)
- MASP2 (MBL associated serine protease 2)
- VCAM1 (vascular cell adhesion molecule 1)
- APOH (apolipoprotein H)

Gene list: Echovirus E20 VP2
